GO term: cysteamine dioxygenase activity
Species: Sus scrofa
Database: Gene Ontology annotations
Description: Catalysis of the reaction: cysteamine + O2 = H+ + hypotaurine.
Identifier: GO:0047800
Parent terms: is a oxidoreductase activity, acting on single donors with incorporation of molecular oxygen, incorporation of two atoms of oxygen
Aspect: molecular function
Evidence codes: IEA electronic annotation

Genes annotated directly (1):
- ADO (2-aminoethanethiol dioxygenase): enables, IEA
